amino-acid betaine transport
Homo sapiens, Harmonizome dataset GO Biological Process Annotations 2023

The directed movement of betaine, the N-trimethyl derivative of an amino acid, into, out of or within a cell, or between cells, by means of some agent such as a transporter or pore. (Gene Ontology, GO_0015838)

Link: http://amigo.geneontology.org/amigo/term/GO_0015838
Set type: biological process
Association: gene-biological process associations from curated gene annotations
Measurement: association by literature curation

Genes (8):
SLC25A29, PDZK1, SLC22A5, SLC6A12, SLC7A6, SLC22A4, SLC6A20, SLC22A16
